Gene list: Digitoxin
Species: Homo sapiens
Database: Harmonizome dataset CTD Gene-Chemical Interactions
Link: http://ctdbase.org/detail.go?type=chem&acc=D004074
Set type: chemical
Association: gene-chemical associations by manual literature curation
Measurement: association by literature curation

Genes (24):
ABCB1, BIRC5, CASP3, CASP8, CASP9, CCL2, CCNB1, CDK1, CDKN1A, CDKN1B, CHEK1, CHEK2, CXCL8, CYCS, FANCD2, FANCI, IL1B, MAPK1, MAPK3, NFKB1, NFKBIA, NOS3, TP53, VCAM1
